PMC7471622-mmc8.xlsx-Up In T2D beta-Unnamed 5
Homo sapiens, Enrichr library Rummagene signatures

Study: PMC7471622
Set type: gene sets mined from supplementary tables of open-access papers
Resource: https://rummagene.com/

Labelled up (213):
ABL1, ACTA1, ACTA2, ADCY5, ADGRL2, AGT, AKAP13, AKR1C1, AKR1C2, AKR1C3, AKR1C4, ALKBH4, ALYREF, AMACR, ANKRD42, APOL1, APOL2, ARRDC2, ATP2A2, AURKAIP1, B3GALT4, BAIAP3, BBLN, BEST3, BMPR1B,
BRICD5, CALR, CAPSL, CARS2, CCAR1, CCDC141, CCDC157, CCDC8, CHST8, CKS2, CLDN7, CLEC11A, CLEC4A, CLPTM1, CNGA1, COPG1, COX15, CRYBB2, CTDSP1, CTSZ, CUL9, DDA1, DEGS2, DENND2B, DEXI,
DKK3, DNAL1, DNPH1, DSC2, DYNC2I2, ECEL1, ECSIT, EFCAB5, EHD1, EIF5A, EIF5AL1, ENDOV, EXT1, FASTK, FASTKD5, FAT1, FLII, FMO4, FRY, GALE, GBP1, GBP2, GBP3, GFOD2, GGA3,
GHSR, GJB1, GLYCTK, GOT2, GPAM, GULP1, HDHD5, HEXD, HID1, HS3ST1, IER2, IGSF1, IGSF21, IL17RA, INSYN2A, IPO4, JAG1, JUNB, KRT19, LAD1, LAMB1, LNP1, LYRM4, MAP4K4, MAP6,
MARCKSL1, MBOAT4, MED16, MGAT1, MINDY3, MIOS, MKS1, MMP16, MRPS26, MTM1, NAT14, NCMAP, NCS1, NFATC2IP, NFIB, NFKB2, NHP2, NLN, NME7, NOTCH2, NTRK2, NXT2, NYNRIN, OAS3, ODAD4,
PDIA5, PDLIM4, PES1, PHF5A, PHLPP1, PI4K2B, PIK3AP1, PLA2G15, PLD3, PLK3, PLOD1, PMPCA, POLR3D, POMT2, PPIC, PPP1CA, PPP2R2B, PPP3CC, PPTC7, PRDX2, PRMT1, PRORP, PRSS8, PSMB9, RAB24,
RABAC1, RANBP3, RBAK, RBP1, REL, RGS4, RNF103, RNF24, RPS19BP1, SASH1, SCYL3, SEC24C, SEPSECS, SIAH2, SIL1, SINHCAF, SIRT2, SLC20A2, SLC35B4, SLC35F1, SLC5A6, SMARCD2, SOD2, SPA17, SPATA17,
SPOUT1, SPTSSA, SRA1, ST14, ST6GAL1, ST6GALNAC5, TAGLN, TAP2, TBC1D23, TIMM17B, TIMM50, TIPE2, TLCD1, TLCD2, TLL2, TM4SF1, TMEM161A, TMEM250, TNS2, TRPC4AP, TSPAN9, TTC39C, TTYH3, UBTD2, VAPB,
VIL1, WDCP, WNT5A, YPEL3, YWHAE, ZC3H12A, ZFHX3, ZFP36, ZNF180, ZNF557, ZNF558, ZNF8, ZYX
